microRNA set: Slc35g1
Species: Mus musculus
Database: miEAA, miRTarBase mature

microRNAs (15):
- mmu-miR-3087-3p
- mmu-miR-124-3p
- mmu-miR-290a-5p
- mmu-miR-297b-3p
- mmu-miR-122-5p
- mmu-miR-467g
- mmu-miR-3470a
- mmu-miR-9-5p
- mmu-miR-466d-3p
- mmu-miR-3110-5p
- mmu-miR-5125
- mmu-miR-466e-3p
- mmu-miR-466a-3p
- mmu-miR-212-5p
- mmu-miR-292a-5p
